Organism: Mus musculus (genes given as human orthologs)
Source: Harmonizome dataset MPO Gene-Phenotype Associations
Set type: phenotype
Association: gene-phenotype associations from phenotyping studies of knockout mice
Measurement: association by various assays depending on phenotype

Genes (14):
NPY6RP PNPLA2 SLC30A5 ESR1 IL1R1 CDKN1B ASIP SELENOM GDF15 NOS3 LEP POMC WRN CDKN1A

Gene list: increased inguinal fat pad weight
greater than average weight of the encapsulated adipose tissue found in the groin (Mammalian Phenotype Ontology, MP_0009292)
Link: http://www.informatics.jax.org/searches/Phat.cgi?id=MP:0009292
